Gene list: positive regulation of collagen biosynthetic process
Species: Homo sapiens
Database: Harmonizome dataset GO Biological Process Annotations 2023
Description: Any process that activates or increases the frequency, rate or extent of the chemical reactions and pathways resulting in the formation of collagen, any of a group of fibrous proteins of very high tensile strength that form the main component of connective tissue in animals. (Gene Ontology, GO_0032967)
Link: http://amigo.geneontology.org/amigo/term/GO_0032967
Set type: biological process
Association: gene-biological process associations from curated gene annotations
Measurement: association by literature curation

Genes (16):
- AMELX (amelogenin X-linked)
- BMP4 (bone morphogenetic protein 4)
- CREB3L1 (cAMP responsive element binding protein 3 like 1)
- F2 (coagulation factor II, thrombin)
- F2R (coagulation factor II thrombin receptor)
- HDAC2 (histone deacetylase 2)
- LARP6 (La ribonucleoprotein 6, translational regulator)
- RGCC (regulator of cell cycle)
- RUNX1 (RUNX family transcription factor 1)
- SCX (scleraxis bHLH transcription factor)
- SERPINF2 (serpin family F member 2)
- SUCO (SUN domain containing ossification factor)
- TGFB1 (transforming growth factor beta 1)
- TGFB3 (transforming growth factor beta 3)
- VIM (vimentin)
- WNT4 (Wnt family member 4)
